HP_COUGH
Homo sapiens, MSigDB 2026.2.Hs, Human Phenotype Ontology

Cough. A sudden, audible expulsion of air from the lungs through a partially closed glottis, preceded by inhalation. [https://orcid.org/0000-0002-0736-9199, PMID:16428719, PMID:17540788]

Exact source: HP:0012735

Members (182):
DRC1, ODAD2, CLEC7A, MUC5B, FIP1L1, DNAAF5, AAAS, DNAAF19, CD4, FOXJ1, POMT1, HLA-DPA1, PRTN3, CCNO, DNAAF1, WFDC2, IFT140, DNAH7, TSC2, RSPH9, DNAH11, SLC34A2, NRAS, ITPR3, FEM1B,
PIK3R1, SFTPA1, STAT5B, RARA, TRAF3IP2, POT1, STN1, ODAD3, DNAAF6, DNAH1, FLT3LG, CFAP300, ABCA3, ODAD4, TRAPPC11, NOS1, RELB, IL17F, IGHM, WWOX, CFAP298, NHEJ1, IGLL1, RSPH3, SFTPC,
SPAG1, HLA-DPB1, ZBTB16, RTEL1, DAW1, SLC13A1, DNAH9, HLA-DRB1, PTPN22, FARSB, BMPR2, DNAAF11, HLA-DQB1, GAS2L2, SPI1, SPTLC2, ARL2BP, RPGR, EPOR, LRRC8A, DNAL1, FAM13A, NPM1, ODAD1, PARN,
MARS1, DLEC1, CCDC39, BTNL2, ZMYND10, SFTPA2, ATL3, SCNN1G, IRF2BP2, MPZ, DSP, TCF3, DNAAF4, COPA, SP110, PANK2, WAS, IKZF1, BCOR, PRIM1, CD79B, CRLF1, NEK10, CTLA4, ACAT1,
DNAH5, CCDC40, CSF2RB, CFAP54, DNAAF2, IL2RG, CFAP221, DNAI1, CFAP52, DNAAF3, DNAJB13, COL4A6, SERPINA1, ATP11A, CYBB, TSC1, DNASE1L3, CSF2RA, HLA-B, FDXR, EIF2AK4, P4HA2, PML, STAT1, ATL1,
SCNN1A, FOCAD, BAP1, HYDIN, MAP2K1, NME8, MT-CYB, STAT3, LPIN2, DPP9, AGR2, SCNN1B, DRC2, NABP1, TTC12, UNC13A, RSPH1, DNAI2, PIK3CD, ERBB2, GBA1, CFAP74, OFD1, GMPPA, PMP22,
NME5, BLNK, HLA-DQA1, FARSA, PRKAR1A, LAMP2, TERT, TERC, SLC41A1, IRF4, MCIDAS, RNF6, RFC1, DRC4, IL17RC, NUMA1, TGFBR2, SPEF2, COL4A5, CLXN, RSPH4A, LRRC56, TFG, CD79A, NKX2-1,
PTCRA, SPTLC1, IL17RA, STK36, BRWD1, TBL1XR1, CFTR
